foam
Homo sapiens, Harmonizome dataset GeneRIF Biological Term Annotations

Set type: biological term
Association: gene-biological term associations from literature-supported statements describing functions of genes
Measurement: association by literature curation

Genes (111):
- ABCA1 (ATP binding cassette subfamily A member 1)
- ABCB1 (ATP binding cassette subfamily B member 1)
- ABCG1 (ATP binding cassette subfamily G member 1)
- ACAT1 (acetyl-CoA acetyltransferase 1)
- ACTA2 (actin alpha 2, smooth muscle)
- ADIPOQ (adiponectin, C1Q and collagen domain containing)
- ADORA2A (adenosine A2a receptor)
- AGT (angiotensinogen)
- AGTR1 (angiotensin II receptor type 1)
- AIF1 (allograft inflammatory factor 1)
- AKR1B1 (aldo-keto reductase family 1 member B)
- ALOX15 (arachidonate 15-lipoxygenase)
- ANGPTL4 (angiopoietin like 4)
- APOA1 (apolipoprotein A1)
- APOBR (apolipoprotein B receptor)
- BSG (basigin (Ok blood group))
- CASP2 (caspase 2)
- CD34 (CD34 molecule)
- CD36 (CD36 molecule (CD36 blood group))
- CD44 (CD44 molecule (IN blood group))
- CD5L (CD5 molecule like)
- CD68 (CD68 molecule)
- CD86 (CD86 molecule)
- CDKN1B (cyclin dependent kinase inhibitor 1B)
- CES1 (carboxylesterase 1)
- CMA1 (chymase 1)
- CNR2 (cannabinoid receptor 2)
- CPM (carboxypeptidase M)
- CRP (C-reactive protein)
- CX3CR1 (C-X3-C motif chemokine receptor 1)
- CXCL1 (C-X-C motif chemokine ligand 1)
- CXCL12 (C-X-C motif chemokine ligand 12)
- CXCL16 (C-X-C motif chemokine ligand 16)
- CYBB (cytochrome b-245 beta chain)
- CYP27A1 (cytochrome P450 family 27 subfamily A member 1)
- FABP4 (fatty acid binding protein 4)
- FCMR (Fc mu receptor)
- FRS2 (fibroblast growth factor receptor substrate 2)
- HCAR2 (hydroxycarboxylic acid receptor 2)
- HMOX1 (heme oxygenase 1)
- ICAM1 (intercellular adhesion molecule 1)
- IFNG (interferon gamma)
- IGF1 (insulin like growth factor 1)
- IL13 (interleukin 13)
- IL1B (interleukin 1 beta)
- IL27 (interleukin 27)
- ITGAM (integrin subunit alpha M)
- ITGB2 (integrin subunit beta 2)
- JAK2 (Janus kinase 2)
- KCNA3 (potassium voltage-gated channel subfamily A member 3)
- KCNJ2 (potassium inwardly rectifying channel subfamily J member 2)
- LDLR (low density lipoprotein receptor)
- LIPG (lipase G, endothelial type)
- LPL (lipoprotein lipase)
- MAPK1 (mitogen-activated protein kinase 1)
- MAPK3 (mitogen-activated protein kinase 3)
- MAPK8 (mitogen-activated protein kinase 8)
- MICA (MHC class I polypeptide-related sequence A)
- MICB (MHC class I polypeptide-related sequence B)
- MIR24-1 (microRNA 24-1)
- MMP14 (matrix metallopeptidase 14)
- MPO (myeloperoxidase)
- MSR1 (macrophage scavenger receptor 1)
- MTOR (mechanistic target of rapamycin kinase)
- NCEH1 (neutral cholesterol ester hydrolase 1)
- NFE2L2 (NFE2 like bZIP transcription factor 2)
- NFKB1 (nuclear factor kappa B subunit 1)
- NLRP3 (NLR family pyrin domain containing 3)
- NR1H3 (nuclear receptor subfamily 1 group H member 3)
- NRG1 (neuregulin 1)
- OLR1 (oxidized low density lipoprotein receptor 1)
- PF4 (platelet factor 4)
- PLA2G2A (phospholipase A2 group IIA)
- PLA2G5 (phospholipase A2 group V)
- PLA2G7 (phospholipase A2 group VII)
- PLIN2 (perilipin 2)
- PLIN3 (perilipin 3)
- PLTP (phospholipid transfer protein)
- PON2 (paraoxonase 2)
- PPARA (peroxisome proliferator activated receptor alpha)
- PPARD (peroxisome proliferator activated receptor delta)
- PPARG (peroxisome proliferator activated receptor gamma)
- PRKCD (protein kinase C delta)
- RETNLB (resistin like beta)
- SAA1 (serum amyloid A1)
- SCAP (SREBF chaperone)
- SCARB1 (scavenger receptor class B member 1)
- SCD (stearoyl-CoA desaturase)
- SELE (selectin E)
- SELP (selectin P)
- SLC2A1 (solute carrier family 2 member 1)
- SLC2A3 (solute carrier family 2 member 3)
- SLC2A5 (solute carrier family 2 member 5)
- STAT3 (signal transducer and activator of transcription 3)
- TGFB1 (transforming growth factor beta 1)
- TIMP3 (TIMP metallopeptidase inhibitor 3)
- TLR2 (toll like receptor 2)
- TLR4 (toll like receptor 4)
- TNC (tenascin C)
- TNF (tumor necrosis factor)
- TNFRSF14 (TNF receptor superfamily member 14)
- TNFSF10 (TNF superfamily member 10)
- TNFSF11 (TNF superfamily member 11)
- TNFSF14 (TNF superfamily member 14)
- TNFSF15 (TNF superfamily member 15)
- TREM1 (triggering receptor expressed on myeloid cells 1)
- TSPO (translocator protein)
- UTS2 (urotensin 2)
- UTS2R (urotensin 2 receptor)
- VCAM1 (vascular cell adhesion molecule 1)
- VEGFA (vascular endothelial growth factor A)
